DBP
Homo sapiens, Harmonizome dataset JASPAR Predicted Human Transcription Factor Targets 2025

D site of albumin promoter (albumin D-box) binding protein. The protein encoded by this gene is a member of the PAR bZIP transcription factor family and binds to specific sequences in the promoters of several genes, such as albumin, CYP2A4, and CYP2A5. The encoded protein can bind DNA as a homo- or heterodimer and is involved in the regulation of some circadian rhythm genes. [provided by RefSeq, Jul 2014] (NCBI Entrez Gene Database, 1628)

Link: https://ncbi.nlm.nih.gov/gene/3295
Set type: transcription factor
Association: target gene-transcription factor associations predicted using known transcription factor binding site motifs
Measurement: association by computational motif search

Genes (1259):
AKAP17A, H4C15, AMTN, GABRD, RSL24D1, OR4M2B, GUCY2D, OR6C3, CD101, H3C7, API5, ARHGAP5, H2AC11, STRIT1, ZC3HAV1, ABCA10, ITGA10, ENPP4, FMO4, POLA1, POLR3B, KRT222, ABCG1, TFDP3, GALNT1,
ANGPTL1, MALRD1, EVI2B, PCDHB12, PCDHA3, SPRY1, TFEC, OR8I2, OR6F1, TAF5, DLC1, OR52J3, OR4P4, OR14J1, PMPCB, IQCJ, SLC25A21, TMEM17, SLCO1B3, MINAR1, IGSF5, TMPRSS11A, KLRC3, UGT2B15, PCDHGA10,
H2BC4, ADH7, OR4F17, CAPZA2, UGT2B11, NHLH2, OR1B1, TICRR, ZNF519, PROCR, CD163, TLR8, TET2, CDH19, SLTM, TMPRSS11D, TTC39C, CD40LG, SLF1, ENAM, SPARCL1, PCDHA1, NECAP1, OR2L5, ENTHD1,
OR14A2, PRR20E, AZIN2, TEX47, OR4K17, EPC1, APELA, CXCL10, POSTN, ZNF620, ZNF619, ZC3H6, S100B, PCDHGA5, STK35, IAPP, TRIM64, ABRACL, TGFBR1, BPY2C, ZNF268, MUC15, HABP2, SMIM19, ZSCAN20,
IGFL2, PNLIPRP3, SPATA9, PPP1R17, PCDHGA9, ZNF573, MEF2C, OR4K5, IFNA14, COLEC10, CFHR2, PMEL, ITFG1, RNLS, DDI2, HSFY2, MFSD11, PRRX1, CCDC91, SOX4, GCM1, GPHB5, S1PR1, PLEKHA3, UBE2E3,
TLR3, KAT7, FER, GJA9, SLC14A2, OR8H1, ANKFN1, TMEM140, FANCC, APOH, CEACAM21, SSBP1, IL9, TAAR1, KCTD6, SPINK7, OSTN, CTR9, OR56B1, OR2T1, UGT2B10, BPNT1, DNAH8, BRIX1, PABPC5,
GAPT, SLC39A8, RBBP9, MTPN, TLR4, ACSS3, STK17B, CLDN12, OR52E5, CHIC1, AGXT, INTS8, HSD17B13, USH2A, SPATS2L, PYDC5, TRHDE, FSBP, NBPF19, OR14C36, SGCG, NEIL3, ELMOD2, FAM25G, PLCL2,
RPS3, RCAN2, CLRN1, ECM2, RAB40AL, TEX46, ZNF728, LAMP5, KRCC1, H2AZ2, AP1AR, GOLGA8B, VSTM2A, MYO1A, TNFSF8, EID1, HMGCLL1, USP25, LPL, CCDC174, LSM12, HLA-DQB2, RGS18, AKR1E2, MCM10,
IL26, GLRX5, INPP1, PLBD2, CD200R1, SLC18A1, RIMKLB, ZNF682, OR8H3, TRMT9B, NELL2, TAAR2, PLEKHB2, KLHL7, AP4S1, PI3, PPFIBP1, PCYOX1, ZNF429, ZNF662, NDUFV2, SATL1, ZNF711, ZNF554, IVD,
TRAPPC3L, SPINK5, GFRA2, ZYG11A, ZNF90, XIRP2, BCAS2, TAS2R10, HECTD2, LY75-CD302, RNASE11, SLAMF7, ZNF317, SRFBP1, COPS2, UQCRC2, AKR1C1, GRIK5, THAP10, YY2, PM20D2, IFNA7, FUT9, NANOS2, IL1R2,
PGAP1, PRKG1, SENP8, SLC9B2, PACRG, AKR1C8, SCPEP1, OR2AK2, ZNF117, ERV3-1, PTRH2, TRIM55, SLC22A1, SCPPPQ1, OR51L1, ZNF445, CCDC172, ANKRD30B, SLMAP, ASB17, TEX101, OR4M1, ZNF157, ZNG1E, OR10G8,
OR2T5, OR56B2, OR1E1, WNT16, CARD18, TAB1, PGBD1, MSR1, GNRHR, ZNF91, SCO1, EIF3E, EMC2, PCDHB13, OR51E2, OR51C1, SEPTIN14, SPRR2F, GRAMD2B, PRKAA2, PLPP3, UGT2B7, DDX3X, SPATA31C1, HTR3E,
MACROH2A2, FSTL5, GZMK, GLYAT, SEPTIN2, SAMD7, F2RL2, SSB, KRTAP19-3, DOT1L, PP2D1, MON1B, INSL5, TUBGCP5, AP3S2, CNTF, SACK1B, VSIG2, KCNF1, UGT2B28, CMKLR2, CCDC47, CD3E, UGT2A2, BCHE,
FPGT-TNNI3K, ZBED1, DHRSX, TMPRSS11F, KIF14, OR10Z1, GYG1, TRIM4, COBLL1, OR4K1, RAD17, ITGB6, TDRD15, CLCA4, TM4SF1, OXSM, VSNL1, VN1R5, OR4L1, ELMO2, MGAT4C, IFT56, OPN5, MYRFL, SNX27,
OR10AG1, SERF1A, SERF1B, OR4C13, YTHDF2, TRIM77, TNPO1, PPP1R3A, OR4A16, KCNJ6, CCL23, PDHX, TMEM106A, MAP4K4, HTR3A, BDNF, RPA3, AMY2A, KRTAP19-7, PGM1, ARL14EPL, BUB1, CHRM5, TSHB, HHLA2,
DMXL1, IL20RB, SLC2A2, WASF2, DGKB, NIPSNAP3A, CLEC2D, IFNA8, SH3YL1, EPHA3, EXOSC10, OR4N4C, MROH9, ADGRF4, KRT26, GSTA5, ALG13, ZNF730, ARLN, BUB1B-PAK6, CSN1S1, KMO, OR4K13, RBPJ, PPP1R9A,
CD83, CACNA1D, MBNL1, PITRM1, BEST3, KLB, CARD16, TMPRSS15, GLRX2, SAMD9L, KRTAP21-3, SLC9A9, DUSP28, SAXO1, RRAGA, MEP1A, OR8K3, IL2, AGGF1, OR14A16, EPYC, SCAND1, DSG3, CCDC66, SELENOP,
AP5M1, SULT1B1, LIPF, GABRA1, LMO3, IL23R, ADH1B, MYH13, TPD52, ERCC1, DCC, GPR22, ARHGEF9, CFHR1, TLR1, TLR6, ZNF479, CCR6, GLB1L3, STOML3, PLA2G2D, ANGPTL5, DTX4, GPR32, TNFAIP6,
IL22RA2, KRTAP3-1, ZSWIM2, HAO2, XCL2, CELA2B, SERPINE3, OR2T12, PALLD, FUNDC2, FAM13B, DEFA4, CYP7A1, CEBPZOS, NNT, HSFY1, RNF7, LILRB1, CRYGS, XRN2, ACBD5, PRPF38A, OR2T33, ANXA9, PXYLP1,
IGSF23, KCNE1, OR10A2, CDC14A, OR5D3, OR52I1, CASP1, OMD, MMRN1, DNAAF4, BTN1A1, TM4SF4, CDRT4, CDK5RAP3, MOCS3, NEUROD6, P2RY13, OR10G9, ZNF66, SLC2A12, ZNF670, UMAD1, TRPA1, OVCH2, SCRN3,
CIRSR, RPS7, PARP4, NFYC, CDX1, SCHIP1, HPR, MKRN2OS, NCOA7, PDE7B, ABCA9, ERLN, DCLK2, ADH5, SERPINI2, IGSF1, DDX52, RAB27B, KDM1A, CCDC54, BBX, KIAA0825, BMP4, ICE1, FOXG1,
KIFAP3, GPR141, AGPAT1, PDGFRA, GGA2, PLA2G4C, BMP2, SMR3A, SKA3, OR1C1, SNX12, KRTAP19-4, FAM229B, H2BC9, HAVCR1, CLCN5, PRPS2, PCDHB4, KRTAP19-6, PLA2G5, TNFSF15, BTNL8, ATP1A4, CATSPERB, CETN2,
TMEM139, AGPAT4, STATH, HBP1, RCAN1, OR2F1, OR4Q2, GCLC, INO80C, EMB, KCTD11, ATMIN, GARIN1B, SPATA7, ITFG2, PPRC1, TINAGL1, TRIM51G, ST6GALNAC5, MPZ, NUGGC, OR10G4, MS4A1, AASDHPPT, FAR1,
GARIN6, ZNF486, PECAM1, ACTL7A, SGCD, HORMAD1, ADGRL3, IFNA10, ZFYVE9, KLF7, OR6C1, PRR23D2, MTRFR, NAALADL2, DCAF8, SMAD4, PPIL1, ARID2, IFNA17, ESD, CHCHD2, RASGRP3, UGT2B4, OR11H4, HNRNPH2,
NPIPB5, TRIM24, DNAI7, KLHL8, RBBP8, VPS39, IBTK, CACNA1F, OR10A5, OR2L13, TSLP, OR5P3, AGR3, ARHGEF33, NMUR2, POMP, PCDHB8, LALBA, MYH8, CSAG2, GTPBP8, FBN2, FAABTP, PTGFR, LRP10,
JCHAIN, COL10A1, LZTS1, LCOR, PCDHA12, DRC8, IDO2, DHRS9, SEC24A, MRPL37, FYCO1, KRT34, PAX5, NCAM1, SLC24A5, RTP5, AKR1C4, NDUFB4, LRRC28, TTC23, GLRA3, PCDHGB4, CLEC12B, TM4SF20, ANXA8L1,
FAM3C, EXD2, ZC3H15, WDPCP, FAM177B, WBP2NL, OR5AC2, TAF13, LIPI, OTUB2, ZNF160, NIT1, PFDN2, LONRF3, ZFAND6, OR4Q3, HIPK3, GABRR2, NRAS, CYB5R4, HMGCR, ANXA1, NAT8, RBMY1D, ATAD1,
ZNF606-AS1, COQ10B, FBXL7, AOC2, LRRC70, TRPM6, ABHD10, RGL4, GLIPR1L1, WDR26, PIK3C2G, TMEM100, TRIP4, PCLAF, SIGLEC16, NXPE1, CP, OR5AL1, P2RY12, NOX4, RPL11, WDR75, HIGD1C, OR5L2, RGS21,
TARS2, APOL3, SKA1, GDA, LRRK2, OR51A7, EEIG2, DTNA, EDEM1, MRPL15, ST8SIA1, BRIP1, CRNKL1, TM9SF3, CNTNAP2, MAP3K11, GLRX, PCDHGB3, DDC, PPP1CB, CWC22, CFAP206, AK2, CTAGE8, MAGEB3,
NCR3LG1, EPHX4, GULP1, GPM6A, TRDN, ADAM28, VNN1, TRIM22, CFAP161, KRTAP19-5, REX1BD, FAM174A, EVI2A, WAS, SERPINB11, MRPS21, GTF2IRD2B, DENND2B, STK16, GLB1L, FOXD4L5, ALDH18A1, TBL1X, ARMCX3, CACYBP,
GPR15, CACNA1C, ECPAS, CRYGC, SUPT20HL1, PEX26, LYRM7, OGFR, NDC1, ZNF705G, SPATA6L, TNNC1, AICDA, OR51F1, BMX, ZNF260, CLRN3, FBXO22, RASGRP4, USP21, AGAP4, CSDE1, PDK4, DMAP1, FAM236C,
NOX5, FAM117A, OR52N4, KYNU, KRTAP13-2, SCAF11, ANGPTL7, ADGRF1, HIVEP3, RPL21, RPA4, SLC44A5, DTWD2, LRRC66, ZSCAN5C, BNIP3L, GLCCI1, CPB2, MROH2B, LRIT3, RPLP1, FILIP1L, SWT1, SMARCAD1, PRRC2A,
IL31RA, KIAA1210, ZNF99, SPRY3, RAP1B, TTR, DEFA1B, DEFA3, DEFA1, SLC37A3, RAB19, NME5, FAXC, KIAA1958, C4BPA, RBMS2, NBDY, PCDHB6, ATP2C1, RUNX2, PLA2G4A, UQCRB, KRTAP4-1, MKRN3, PEX39,
CLTC, PTPRU, DYNAP, OTX2, GOLGA8T, GOLGA8N, GOLGA8H, SMR3B, MCCD1, VWA2, ZC3H11C, CCL13, MYO1H, KDM4F, ZAR1, LRRN3, TMIGD3, G3BP2, MSRA, KLHL36, KRTAP4-8, LCE3C, GJE1, SF3B3, COG4,
CDC73, CMTR2, SLC16A9, FOXD4L4, MTX2, TP63, KPNA2, FZD9, SWI5, TTK, APOBEC1, OR4F3, GNE, SLC18B1, SPAG6, ANKRD20A1, RNF5, IPO7, OR10G3, IFIT1, AMY2B, OR2A1, EHBP1, CENPW, PRRG4,
GREM1, SH3BGRL, HMGN5, ASCL3, EIF2S1, ATP6V1D, OR4A5, RTL8C, FAM240A, LYZL1, ACOX3, RNF2, SPX, RNASE9, VAPB, FAM153A, RIPK2, WFDC10A, DDX3Y, CFAP144, ERGIC3, CCDC59, METTL25, PRKD1, TDRD3,
HEPHL1, WDR36, HTR3B, PCDHB1, TARP, SUCLG1, CIITA, GKAP1, SEMG1, MMP25, COL4A2, HYAL4, HGD, RPS20, SCG2, NRDE2, OR52E2, ZNF35, TRAT1, NOAZFP, CAMSAP2, SST, CHAF1B, OR5T2, FABP2,
GOLGA8J, NUTM2G, FBXO25, GPR34, POLR1E, UBXN10, PCDHB11, ANK2, ARMC8, CBLIF, SELENOI, PCM1, OR52D1, TUNAR, IREB2, IFNA2, MGST1, CALD1, TNFSF10, PCDHB3, OR2M2, LOX, PPIAP39, OR1L3, AKR1C3,
JADE2, GFRA1, PNKD, GDAP1, CCR2, ZNF83, KIRREL3, GPX3, ZNF614, HIF1AN, PCDHA7, POU6F2, ZNF587, RAI1, A2ML1, CLEC3A, KGD4, NRXN1, SLC38A1, TYRO3, SORBS2, MYH15, OR6C2, ZNF75A, SLC26A3,
SYNE2, OR2A42, CHMP7, TEX12, PCMTD2, ROS1, OCIAD1, ATP23, PCDHB5, GPRC6A, RNF212B, FAM216A, STAP1, ZNF224, MTERF2, OR4N4, OR4K14, ZDHHC2, RNF138, OR4C16, LRRC18, TRIM26, SLC22A9, NGLY1, ASB11,
MS4A7, MS4A14, WBP2, FAM43B, CENPO, OR2T7, OR8B3, USP43, PCDHGA11, SRPK2, SLC5A10, DACT1, KNL1, COL4A6, CPLX4, CCDC169-SOHLH2, ADM, MAGED1, RABGAP1, OR8J1, COMMD3, PRPF19, OR2A2, DNAJC18, CUL1,
H2BW2, GRID2, TNIP3, SYNPR, NPIPB8, ZNF136, TCEAL6, PDXDC1, SAXO5, TMEM244, GABRA2, PCDHA9, EIF2B2, TEX50, COX7A2, AMBRA1, OR2M7, POC1B-GALNT4, HPCA, VPS45, LCE2D, KRTAP9-8, DCBLD1, EBLN2, OMG,
ADGRL4, NUP58, CETP, SYNDIG1, DNAJC12, PLPPR5, REG3G, ATP12A, FAM47E-STBD1, PCDHB16, ABHD5, KNSTRN, MALSU1, CDC42SE2, CREB5, NYAP2, OR13A1, KCNJ15, PCDHA10, FGB, PGC, LMOD2, DPPA3, ETDB, PCSK2,
NENF, GIMAP7, OR5K1, TMPRSS12, SPDYA, OR8G1, OR8D2, FBF1, CCL7, HECA, KLRC4, HINT3, JADE1, CD200R1L, FBRS, LRIF1, ARMC1, ADGRD1, PPP1R42, MMAA, OR4E2, SUMF2, JAML, SRARP, SRY,
NUP214, CAVIN4, TRPC1, SLC35G1, OR2L2, MMP27, CD55, LGALS9C, MYL12B, DEFB127, TOR1AIP1, FBXW8, SEMG2, CCDC179, CRTAM, RBBP6, ETNPPL, CUBN, PPT1, OR4F15, RIOK2, APBB1IP, OR2D3, OR1Q1, LINC02210-CRHR1,
TCN1, CLVS1, SLC5A6, SFRP4, SRPX2, NEIL1, LY6S-AS1, TRIM48, SLC25A46, ARHGAP15, SLC9A4, MS4A3, MRPS30, ZNF770, HTR4, RPS23, ZKSCAN8, GPR183, TMEM35A, NTS, TBC1D3I, ABCA8, ATP6V0E1, ASIC5, HEPACAM2,
NUBPL, TAF15, LUM, CFAP299, INTS7, DTL, CPAMD8, DEFB121, PPT2, ODAM, UTP4, IL13RA1, RBM10, TVP23B, ZNF729, ZSCAN9, OR9A2, CNGA2, NT5DC1, SLC6A11, SLC25A43, PFDN4, KLF5, SPMIP3, OR8U1,
TRPC6, OR5B3, PPM1B, NEO1, GDAP1L1, PTHLH, OR10G2, PLPP6, LPCAT2, H2AP, NBPF12, VNN2, NSD1, CYLC2, KCNMB3, KIR2DL3, KRTAP9-4, RPL39, OR2C3, ACSM6, CFAP74, DNAJC3, FADD, WBP11, WDR89,
OR9H1, SLC28A2, ADCY10, GMNN, KRTAP9-7, CRYBA1, ZFX, BCL2L15, KCTD14, ZFY, REG4, MBOAT4, ATXN7L3B, OR5M11, CD86, CLEC4M, PGLYRP2, CCDC180, STIM1, DDHD2, RNF103-CHMP3, KCNA2, UBE3D, TMEM67, SPART,
HEATR3, CFAP141, RRM1, MICU3, PCNX4, SLC16A10, SPATA31A1, SPATA31A7, SPATA31A5, SPATA31A6, OR13F1, GPX6, PRDM9, CA1, M6PR, TECPR2, CINP, TDG, UQCC6, KLRC4-KLRK1, OR5M3, OR10W1, CAPSL, F13B, CA3,
OR5H6, RYR1, AKR1B10, ANKRD37, LMBRD1, POMGNT1, SETD4, CEP41, ZNF680
